Gene set: cephalic sheath cell(WBbt:0008406)
Species: Caenorhabditis elegans
Database: WormEnrichr library Anatomic Associations WormBase 2018
Set type: genes associated with an anatomical structure

Genes (11):
hlh-17, inx-11, inx-13, inx-3, inx-5, kcc-3, nas-11, nhr-57, pros-1, ptr-10, sng-1
